OGT
Homo sapiens, miEAA, miRTarBase mature

microRNAs (58):
- hsa-miR-103a-3p
- hsa-miR-107
- hsa-miR-1226-5p
- hsa-miR-1256
- hsa-miR-125a-5p
- hsa-miR-141-3p
- hsa-miR-15a-5p
- hsa-miR-15b-5p
- hsa-miR-16-5p
- hsa-miR-195-5p
- hsa-miR-200a-3p
- hsa-miR-211-3p
- hsa-miR-26a-5p
- hsa-miR-3153
- hsa-miR-3154
- hsa-miR-3179
- hsa-miR-34c-3p
- hsa-miR-3616-3p
- hsa-miR-3619-3p
- hsa-miR-424-5p
- hsa-miR-4270
- hsa-miR-4271
- hsa-miR-4287
- hsa-miR-432-5p
- hsa-miR-4441
- hsa-miR-4668-5p
- hsa-miR-4688
- hsa-miR-4694-3p
- hsa-miR-4721
- hsa-miR-4761-3p
- hsa-miR-4776-5p
- hsa-miR-486-3p
- hsa-miR-497-5p
- hsa-miR-5093
- hsa-miR-512-5p
- hsa-miR-526b-5p
- hsa-miR-541-5p
- hsa-miR-548c-3p
- hsa-miR-5584-5p
- hsa-miR-5702
- hsa-miR-6079
- hsa-miR-627-5p
- hsa-miR-651-3p
- hsa-miR-671-5p
- hsa-miR-6733-5p
- hsa-miR-6734-5p
- hsa-miR-6739-5p
- hsa-miR-6743-5p
- hsa-miR-6754-5p
- hsa-miR-6757-3p
- hsa-miR-6828-5p
- hsa-miR-6834-5p
- hsa-miR-6838-5p
- hsa-miR-7850-5p
- hsa-miR-8081
- hsa-miR-92a-3p
- hsa-miR-937-5p
- hsa-miR-9500
